Organism: Xenopus tropicalis
Source: Gene Ontology annotations
Aspect: biological process
Evidence codes: ISS sequence or structural similarity

Genes annotated directly (1):
- lamtor1 (late endosomal/lysosomal adaptor, MAPK and MTOR activator 1): acts upstream of or within, ISS

Further genes annotated to more specific terms (2):
- zdhhc8 (zinc finger DHHC-type containing 8)
- nr1h2 (nuclear receptor subfamily 1 group H member 2)

GO term: regulation of cholesterol efflux
Any process that modulates the frequency, rate or extent of cholesterol efflux. Cholesterol efflux is the directed movement of cholesterol, cholest-5-en-3-beta-ol, out of a cell or organelle.
Identifier: GO:0010874
Parent terms: is a regulation of cholesterol transport
Regulates: regulates cholesterol efflux
Child terms with annotated genes: positive regulation of cholesterol efflux (2)
